# Amnestic Disorder

Organism: Homo sapiens
Source: DisGeNET, all sources
Class: Mental or Behavioral Dysfunction

Score 0.1 to 0.3 (5):
BCHE, DRD3, GJA1, HTR7, HRH3

Score below 0.1, mostly text-mined (1):
- GRN (granulin precursor)

UMLS: C0002625
